microRNA: hsa-miR-374c-5p
Species: Homo sapiens
Database: ENCORI (starBase), predicted sites supported by Argonaute CLIP-seq

Targets (969):
ELMOD2 GRM5 SPIRE1 ANTXR2 LARP4 TNRC6A PDE4B SIAH1 ZNF711 FOXO1 ZMYND8 TMEM263 GLRA3 PTGFRN SPPL3 FBXW11 MMP16 DNAJB9 KLC1 ARL5A MYO10 ZC3H4 SASH1 N4BP2 FGF2
RTN1 ITGAV DIRAS2 TRA2B FAM217B CDK14 LPCAT2 TIMMDC1 SLC39A14 BKGD HECA SYT16 IKZF2 PCLAF FEZF1 MACC1 STAU2 CBFB PALM2AKAP2 PHACTR3 ARL6IP1 DLD FNDC3B SMNDC1 GCC2
SYT4 PTTG1 STYX PLPP3 CCDC186 DDIT4 RAB3GAP2 GOSR2 PDLIM5 SHC1 TET3 SRSF1 SLC39A10 MAPK9 FSD1L C1orf52 ATP8B1 RBM14-RBM4 MAP3K21 YWHAG WNK1 CCNG2 CAMLG TAF13 ESYT2
KLHL42 NABP1 DR1 GPATCH2L NAP1L5 TMX3 ACTR3 SPAG7 CEBPA EXT1 PUM2 RSBN1 CREBRF BCL6 MOB4 ATMIN LMBRD2 DOCK9 SIRAL1 ZC3H12C TMEM135 MTSS2 SS18L1 ANXA4 YWHAQ
BRWD1 NRAS FNBP1L TAF3 ARSB CLIC4 SASS6 AHR IRF4 HSDL1 PRDX1 SATB1 LRCH2 ATP5MC2 PDCD6-AHRR EVI5 KDM1B VEGFC TMEM123 MAP1B SNRPE CDH2 B3GNT5 EXOC5 TIMP2
NUAK1 CLDN12 CKLF HSPA13 WDR47 AL135905.2 STK4 SPRED1 POU2F1 MMD AFF4 GSPT1 TBC1D9 UGCG GNAI3 RC3H2 SLC17A5 EIF1B WASF3 EXOC1 TCAF1 HES1 PBX3 TSNAX CHSY1
WASF1 FOXF1 UBN2 SRSF5 ID4 CPEB3 MED13 BICD1 DNAJC19 ATXN3 WSB1 IPMK SP3 NEDD4 YPEL2 IGF2BP3 HEG1 NDUFA5 PDGFRA RP2 ADH5 LOX MINDY2 SPRTN DNAJC10
RORA CHML FAM8A1 TAF1 PAPOLA LRIF1 RGS5 MAP2K4 MFN1 RDH10 MBTD1 STRN3 EIF3F ARID2 NCOA2 ADM DDX21 NUDT4 SRPK2 BICC1 PMEPA1 B4GALT6 LSAMP WDFY1 MGAT2
PPTC7 RAP1B FERMT2 FAM135A SLC20A2 VPS13A SLC30A6 CHD2 ACLY RASSF8 NUCKS1 CPOX FBXL3 CADM2 RLIM PHACTR2 ARHGAP5 ANOS1 SNRK MACIR NUP50 NSMCE3 COQ10B EPB41L5 HMGCR
ANKHD1 KCTD12 GOLGA8A PPIG PMP2 ZDHHC17 TSC22D1 ZSWIM6 RDX MGAT4A HYCC1 CECR2 LGR5 SNX16 BLTP3A OPA1 STK38 FAM76B PREX2 NEK7 AC019117.1 XPO7 XRN1 GADD45A SECISBP2L
TMEM267 SLC35B4 EPHA5 RAP2C BIRC6 PTBP3 TMEM170A ST8SIA2 MPRIP NUDT21 USP47 UBA6 APP RNFT1 MIMS1 SYNJ1 MTURN RPL23 FUS EIF2S3 SPART SNAPC1 ARID4A LARP4B TLN1
NT5C2 ZDHHC23 RAC1 VHL TIA1 GABPA SF3A1 PIKFYVE WEE1 PANK3 RREB1 VTA1 DENND5B RAB11A CTBP2 CXCL8 CD47 COL5A2 NANP NRXN1 DMWD TCF4 PPP1R9A ETNK1 PTAR1
RNF2 PPP6C PATZ1 LPP KIF13A SKP1 BNIP2 TRPM7 SNRNP40 RNF111 IDI1 TMEM209 TIFA MEF2A TLL1 HOXC4 JCAD SELENOF LAMP2 KDR STK38L ETF1 AC073508.2 RCAN1 CNR1
RBPJ SH3YL1 MAP9 INSIG2 EFR3A CPEB2 ATP11C RPRD2 NDRG1 CTDSPL2 KLHL3 ARPP19 RAB29 PNISR DNAJB14 PCYOX1 MAPRE1 BCL2L2-PABPN1 ZFR RO60 CFL2 PROX1 ARHGEF17 ZCCHC24 TRIM2
ACSL6 CASK ANGEL2 IER5 CEBPB SNRPB2 USP33 FBXO22 TMA16 PLOD2 CELF2 CALM1 GPBP1L1 IPO7 SMC2 SLC25A40 SCFD1 SEL1L ETS2 FUBP3 LATS1 SLAIN2 AKT3 TRPS1 TANC1
CEP120 GPM6B LDHA JMY C5orf24 FNIP1 GMFB UBE2D3 PIGY NOVA1 SOCS5 ADCY9 NAB1 MKLN1 SFXN1 CCNE2 GJC1 RGS1 ERAP1 SLC44A5 SMARCA5 MAP2 YTHDF1 LRRC58 BMP2
SYT1 ZNF512B NUFIP2 NFIB OSBPL9 EPAS1 KPNA6 PTP4A1 UHMK1 WDR37 CACUL1 B3GLCT NECTIN1 GM2A AP2A1 RAB2A TMEM200C UBE2H SRF PRICKLE2 PSMD12 SLAMF7 ARID3A RNF11 TMEM196
SLC30A1 CCNG1 WWP1 PTCH1 ECT2 SLC38A2 HSPH1 ZFAND5 XIAP TRIM33 PKD2 GABRA4 SEC24A RAI1 PYURF PTPRG PPP1CB INPP4A CHL1 ADD3 MBNL1 GAS1 PPP2R5E LRRC7 AEBP2
AK4 HK1 IPO8 TNRC6B MAGT1 MATR3 DST NFYA ZMYM2 RIMOC1 SERPINB9 PSIP1 MITF PRDX3 FAM162A LCOR RPL38 NR5A2 FAM168B CGGBP1 ZNF521 SSB TVP23B MEX3B NIPBL
TEX261 FOXN2 UFL1 NOVA2 RBM27 TOR1AIP2 TRAPPC8 EPB41L2 UBE2W CRK FNIP2 USO1 IRS1 RCHY1 GXYLT1 RANBP9 YTHDC2 FGFR1OP2 NCOA3 ARL2BP PMAIP1 TCERG1 RAB21 CHKA CUX1
NCK1 UBE2K PDGFA TMOD3 AKT1 ZNF493 CYRIA MED10 SUN2 CCDC112 SEC62 TVP23C AC012254.2 ESRP1 STXBP5 TRIM45 CNOT2 TMEM87B TMEM64 SLC1A2 ANKRD13C RNF169 TMX4 CAMSAP2 SEC63
ATP11B CCND1 ZNF281 CALU PGM2L1 C6orf120 BCLAF3 ECE1 TMEM132B SEPTIN7 FAM13C AGFG1 RBM24 BAZ1A STARD4 ING2 EFNB2 STX16 LNPEP SLC35F5 FBXO45 AP1S3 SCOC NR2F2 BAZ2B
HDGFL3 IPO5 RPS6KA3 ATP2A2 C2orf69 PAQR3 DDX3X ELK4 CDC42 DCBLD1 CPNE8 LGALSL COL4A1 SLK ZRANB2 SLITRK3 BCL2 SNX13 ZFAND6 GOLIM4 OSTM1 ZC3H7B PIK3C2A WIPF1 CBX5
KDM5A FBXO33 RBM26 SON SLC7A11 RNF44 CAPRIN2 ASH1L TRIM71 XPO1 NHLRC2 PPP4R3B DPY19L1 MIB1 CALD1 THAP2 SGO1 MAP4 GOLGA4 ARID5B MON2 CCNY RBSN SMAD5 SPIN1
SNTB2 PDIK1L CHMP5 BCL2L11 TBC1D5 NRP2 AFG3L2 MOSMO ZDHHC20 FZD6 PLXNA2 NFIA MLLT10 CTDSP2 HDHD2 CHUK FLRT3 TP53INP1 CANX USP46 PHF20L1 PPM1B KLF10 ADAM10 NRCAM
TACSTD2 SCAMP1 AGPAT5 MCFD2 GOLM2 EIF4G3 TLR4 AMMECR1L B4GAT1 GOPC MACF1 RRP15 RFTN2 CNBP GSK3B NADK2 TENM3 GTF2A1 SLC2A13 PEG10 GOLGA8B GRIA4 SIK2 ARFGEF2 COPS7A
SCARB2 RGS4 DYRK1A TMED7 TSPAN7 SESN1 SETD2 SCML1 PECAM1 MYO9A CENPK C11orf87 WDR20 RAB5B KTN1 MZT1 ATF2 ZNF37A ZNF280D EP300 SEH1L SUSD5 FBXL16 SSX2IP AKIRIN1
ZNF770 MTPN ANP32E NUMBL MAP4K3 XYLT1 FAF2 ENDOG DDR2 IREB2 FAM171B RABGAP1L TM9SF3 TMEM170B TGFBR1 TMEM65 VEGFA AL139300.1 SLC33A1 DLG1 AHDC1 FLT1 ANK2 GINS1 PI4KB
OCIAD1 RPRD1A GAB1 SEC23A LRRC8A CCNYL1 TBC1D12 ZBTB6 MARCKS FEZ2 AHRR NSD3 FZD3 SESTD1 GPN3 ROR1 FNTB KLF7 FOXC1 SOS1 RB1 RSF1 PCMTD2 ELK3 UBE2E2
ARHGAP20 MYO5A TRAPPC10 LTBP1 ZNRF2 NKRF ZMAT3 PIGN VSIG10 KLF5 SPAG1 SNX1 DARS1 SGMS1 ELOVL7 ZMYND11 ADGRL2 MEST CNTNAP2 TM4SF1 LMAN1 TAOK1 USP15 CLIP1 BTBD9
TAGAP BCL2L2 JARID2 RHOU FZD5 FZD4 YWHAZ MTX3 CARD11 TMEM245 ESRRG RPS6KB1 RBM7 MBNL2 CDK17 ZEB2 TMEM33 ZNF33B SESN3 PIK3R1 PNRC1 CERS6 PLN AC093884.1 SRSF7
CLCF1 NBR1 NUBPL DENND6A C11orf58 MAP3K2 VEZF1 SOCS4 NFIL3 MTDH RASSF5 NDFIP1 VKORC1L1 RIC1 DMD YIPF4 RGMB SLC4A4 KDELR2 HPS5 MAP4K4 FBXO11 RNF217 ING3 ZC3H11A
SCAF4 PDE7B MIER1 HCFC1 INHBA STOM ABCA1 RAB10 ACSL4 RASA2 CDK19 MBTPS2 CREBZF CRYBG3 PDE1A INO80D LRRC40 PPM1A ZNF91 YTHDF3 MDM4 MON1B SENP6 SLC6A15 AGO2
AGPAT3 TXLNG RBPMS NCOA4 RNF38 USP45 HECTD1 TSPAN12 SH3PXD2A ACTC1 EIF2S2 TRIM23 UTY SOX4 RECK HBS1L ATP13A3 CAPZA1 KCTD10 AFF3 AKIRIN2 C18orf32 PABPN1 ADD1 RBM4
RBFOX2 GABARAPL2 TSPAN13 JMJD1C TMEM165 EFNA5 PTBP1 PJA2 SLC16A1 EIF4A2 SAMD8 NECAB1 NDFIP2 ZEB1 DGKH KIF11 PTPN12 SBNO1 REEP3 IMPACT PITPNC1 ARL4D ABCC9 PELI1 TENT5A
WLS TRIB2 HLTF AGL NAMPT YOD1 ABCD3 SLC6A1 PDP1 MXD4 SOX18 BLOC1S6 EIF2AK2 HERC4 LIMK1 PPP1R12A SOX2 ELOVL5 SKI ERRFI1 RAD23B SFPQ CD2AP EIF3J RFX7
TET2 CRKL PRRC2C PTPN1 ODF2L EPM2AIP1 RBBP6 BMPR2 CCDC85A ATM TGFBR2 RUNX1T1 CCNJ SMARCA1 PTX3 PREPL SETD7 RAB11FIP2 STOX2 DDHD2 TNPO1 ATAD2 UBE2J1 MOB3B HNRNPH3
RELCH MICALL1 USP25 TCF7L2 THUMPD3 RFK UBE2E3 LARP1 STRN SKIL SMARCE1 PCDHB14 FAM107B WBP4 KDSR HIPK3 PAWR ROCK2 KIF5B GPM6A PHF6 FUT9 ANO6 POLR2M TOB1
ZBED6 BBX HOOK1 ELOVL6 ZNF217 PRTG ONECUT2 APBB2 LMO4 SMC4 NECTIN4 PIGK LUC7L3 TBL1XR1 SLC25A5 NIPA1 TULP4 TUBE1 ITSN2
